# Carcinoma Of Urinary Bladder, Invasive

Organism: Homo sapiens
Source: Harmonizome dataset DisGeNET Gene-Disease Associations
Set type: disease
Association: gene-disease associations curated from genetic association studies
Measurement: genetic association by data aggregation from genome-wide association and other genetic association studies

Genes (264):
PIK3CB, SPINT1, CISH, AURKA, S100A8, FGF3, MSH2, ERCC2, PMF1, COMT, GSTA1, ASS1, EDN1, NOTCH1, GORASP1, PHLPP2, FOXO3, PIR, IL6, IL17D, MUC1, PIK3CA, SLC26A8, MAP4, LRIG1,
BCL2, KIT, CAV1, RHOB, GPX1, MIB1, IFNA2, MMP9, MAP1LC3B, HOXA9, ESRRA, HPGDS, IL31, PSMD9, XIAP, SOX2, TALDO1, NEDD9, MT-CO2, CNTN2, JAG1, CCNB1, OBP2A, USP18, KRT20,
GRB2, GSTT1, PCDH8, TBX2, HIF1A, TP53, KHDRBS1, MUC7, CXCL5, PSIP1, TUG1, GSTO2, GSTM1, ADM5, SH3BGRL3, PCDH17, INSR, CD44, BCHE, GATA3, HSPA4, SPARC, CXCL8, KMT2D, VIP,
S100A16, LPA, UBIAD1, FAS, SMAD5, TLR3, KAT5, KIF22, VEGFA, TMX1, TMED7-TICAM2, NOS3, IMP3, CDH13, STAT3, HSPA1A, FRMD7, DCTN6, OGG1, NOS2, PTBP1, COL5A2, TLR7, SLC16A3, PIK3CD,
PDCD1LG2, CD276, TKTL1, PVR, NR1I2, CSF2, HMMR, CCND1, PGR, ERBB2, ILK, ACTN4, ID1, EIF2AK4, SMAD7, AURKB, PPARG, IL27, GLI2, SLIT2, MKI67, SYT1, CLASP2, ABCB1, HS3ST2,
LAMC3, HGF, FXYD3, HSPA1B, TP53I3, DERL1, PTGS2, MDM4, CDKN3, NF2, KDR, HSPA2, PIK3CG, APOA1, EPCAM, EFEMP1, CEACAM5, MET, ISL1, ESM1, XRCC1, FASLG, E2F1, IL2, DDX31,
ACE, CLMB, TMED7, CCNE1, NR1H3, STUB1, SFRP1, APLN, ATG7, MRE11, MRPL41, ICAM1, WNT7B, HMOX1, KDM6A, CDKN1B, RRM1, GSTM2, EZH2, SLC16A4, EIF5A2, ARID1A, UPK2, MMP12, VIM,
BAGE4, WNK1, NOTCH2, CRK, ST14, RUNX3, PDCD1, LIN28A, DGCR2, HOXB2, SEPTIN9, LIAT1, GSTK1, CGB3, KLF4, TBX3, GLIPR1, CDKN2A, FOXM1, ALKBH8, UNC5C, SESN2, CALD1, AKT1, EGF,
SLC11A1, EGR1, FGFR3, PTEN, IFI27, CGB8, IL5RA, CENPF, EGFR, ARHGDIB, TGFB1, TRIM29, FBXW7, PITX2, EEF1E1, DAD1, GLI1, RELA, LEPR, FOXP3, FLT1, SMUG1, TICAM2, TBC1D9, ZNRD2,
SMAD3, MMP2, CDKN1A, NAT2, ZNF165, STMN1, SLCO6A1, RREB1, CD274, ALDH1A3, MDM2, SYN3, BMP4, NANOG, NMI, KRT19, RSPH9, IL15, YWHAZ, GEM, IPO11, CGB5, B4GALT1, AR, AGR2,
CEP55, SKA1, GSTO1, ARIH1, FOXO4, ALB, CGA, E2F4, UMOD, HPSE, STAG2, NUCLEOLIN, SLC16A10, CBR3

Link: https://www.disgenet.org/browser/0/1/0/C1827293
